Organism: Caenorhabditis elegans
Source: WormEnrichr library Coexpression Predicted GO Cellular Component 2018
Set type: genes predicted for the term from their co-expression with genes already linked to it

Genes (70):
apc-11, asd-1, ash-2, atg-18, baf-1, bir-1, bra-1, cav-1, cdk-4, cdl-1, copz-1, cyb-1, dct-1, dib-1, dnj-23, dpy-30, elb-1, elof-1, F30A10.9, F33H2.3, fndc-1, glb-26, gnrr-2, grp-1, ham-3,
hel-1, his-72, hlh-2, hmg-1.2, hrpa-1, htz-1, kbp-2, lgg-1, lido-9, lin-53, lmp-1, lsm-1, lsm-4, lsm-5, lsy-2, mdf-2, mdt-18, mig-2, mis-12, nrde-3, ntl-2.1, pqn-53, rpb-10, rpb-12, rpb-6,
rsp-2, rsp-4, rsp-6, set-1, sex-1, smo-1, sms-2, snfc-5, snr-1, snr-3, snr-4, snrp-3, sorf-1, swan-1, sys-1, T07F10.3, tipn-1, ubc-16, unc-37, zen-4

Gene list: autophagosome membrane (GO:0000421)
